# serine C-palmitoyltransferase activity

Organism: Schizosaccharomyces pombe
Source: Gene Ontology annotations
Aspect: molecular function
Evidence codes: IBA biological aspect of ancestor; IEA electronic annotation; ISS sequence or structural similarity

Catalysis of the reaction: L-serine + H+ + palmitoyl-CoA = 3-dehydrosphinganine + CO2 + CoA.

Genes annotated directly (2):
- lcb1 (serine palmitoyl transferase A subunit): enables, IEA; ISS; IBA
- lcb2 (serine palmitoyltransferase Lcb2): enables, IEA; IBA

Identifier: GO:0004758
Parent terms: is a C-palmitoyltransferase activity
